Set: MUC20-OT1
Species: Homo sapiens
Database: Enrichr library lncHUB lncRNA Co-Expression
Set type: genes whose expression correlates most with the named gene across public RNA-seq samples
Resource: https://amp.pharm.mssm.edu/lnchub/

Genes (100):
- ACAT1 (acetyl-CoA acetyltransferase 1)
- AMPD3 (adenosine monophosphate deaminase 3)
- ANKDD1B (ankyrin repeat and death domain containing 1B)
- ANKRD9 (ankyrin repeat domain 9)
- ARL6 (ARF like GTPase 6)
- ATP6AP2 (ATPase H+ transporting accessory protein 2)
- ATP6V0A4 (ATPase H+ transporting V0 subunit a4)
- ATP6V0C (ATPase H+ transporting V0 subunit c)
- ATP6V0D2 (ATPase H+ transporting V0 subunit d2)
- ATP6V1A (ATPase H+ transporting V1 subunit A)
- ATP6V1B1 (ATPase H+ transporting V1 subunit B1)
- ATP6V1G3 (ATPase H+ transporting V1 subunit G3)
- BSND (barttin CLCNK type accessory subunit beta)
- C12orf75 (chromosome 12 open reading frame 75)
- CA12 (carbonic anhydrase 12)
- CFTR (CF transmembrane conductance regulator)
- CLCNKB (chloride voltage-gated channel Kb)
- CLDN8 (claudin 8)
- CLNK (cytokine dependent hematopoietic cell linker)
- CNTNAP5 (contactin associated protein family member 5)
- CPT1B (carnitine palmitoyltransferase 1B)
- CR1L (complement C3b/C4b receptor 1 like)
- DEFB1 (defensin beta 1)
- DMRT2 (doublesex and mab-3 related transcription factor 2)
- DUSP15 (dual specificity phosphatase 15)
- EPS8 (EGFR pathway substrate 8, signaling adaptor)
- ERP27 (endoplasmic reticulum protein 27)
- ESRRA (estrogen related receptor alpha)
- FGF9 (fibroblast growth factor 9)
- FOXI1 (forkhead box I1)
- FOXI2 (forkhead box I2)
- GALNT17 (polypeptide N-acetylgalactosaminyltransferase 17)
- GCOM1 (GCOM1, MYZAP-POLR2M combined locus)
- GPRC6A (G protein-coupled receptor class C group 6 member A)
- HEPACAM2 (HEPACAM family member 2)
- HSD11B2 (hydroxysteroid 11-beta dehydrogenase 2)
- ILDR1 (immunoglobulin like domain containing receptor 1)
- INSYN1 (inhibitory synaptic factor 1)
- KATNAL2 (katanin catalytic subunit A1 like 2)
- KBTBD12 (kelch repeat and BTB domain containing 12)
- KIF13B (kinesin family member 13B)
- KIF21A (kinesin family member 21A)
- KLHL3 (kelch like family member 3)
- KLK15 (kallikrein related peptidase 15)
- KRTAP5-8 (keratin associated protein 5-8)
- LAMB4 (laminin subunit beta 4)
- LIN7A (lin-7 cell polarity scaffold A)
- LOC107983987 (small integral membrane protein 34B)
- LRRC14B (leucine rich repeat containing 14B)
- MOB1B (MOB kinase activator 1B)
- MUC20 (mucin 20, cell surface associated)
- MYO1H (myosin IH)
- MYZAP (myocardial zonula adherens protein)
- NKX6-1 (NK6 homeobox 1)
- NNT (nicotinamide nucleotide transhydrogenase)
- NSUN7 (NOP2/Sun RNA methyltransferase family member 7)
- ODAD3 (outer dynein arm docking complex subunit 3)
- OGDHL (oxoglutarate dehydrogenase L)
- OR1L8 (olfactory receptor family 1 subfamily L member 8)
- OXCT1 (3-oxoacid CoA-transferase 1)
- PACRG (parkin coregulated)
- PLA2G4F (phospholipase A2 group IVF)
- PLCG2 (phospholipase C gamma 2)
- PLCL2 (phospholipase C like 2)
- POU2AF3 (POU class 2 homeobox associating factor 3)
- PPARGC1A (PPARG coactivator 1 alpha)
- PRDM4 (PR/SET domain 4)
- PRKAG2 (protein kinase AMP-activated non-catalytic subunit gamma 2)
- PTPN3 (protein tyrosine phosphatase non-receptor type 3)
- PVALB (parvalbumin)
- RAB40B (RAB40B, member RAS oncogene family)
- RNF152 (ring finger protein 152)
- RTP2 (receptor transporter protein 2)
- SCIN (scinderin)
- SCNN1A (sodium channel epithelial 1 subunit alpha)
- SGK2 (serum/glucocorticoid regulated kinase 2)
- SLC16A7 (solute carrier family 16 member 7)
- SLC43A2 (solute carrier family 43 member 2)
- SLC4A1 (solute carrier family 4 member 1 (Diego blood group))
- SLC4A9 (solute carrier family 4 member 9)
- SMIM34 (small integral membrane protein 34)
- SMIM5 (small integral membrane protein 5)
- ST14 (ST14 transmembrane serine protease matriptase)
- STAP1 (signal transducing adaptor family member 1)
- SVOPL (SVOP like)
- SYT10 (synaptotagmin 10)
- SYT17 (synaptotagmin 17)
- TANGO2 (transport and golgi organization 2 homolog)
- TBC1D1 (TBC1 domain family member 1)
- TBC1D14 (TBC1 domain family member 14)
- TFCP2L1 (transcription factor CP2 like 1)
- THSD7A (thrombospondin type 1 domain containing 7A)
- TIMD4 (T cell immunoglobulin and mucin domain containing 4)
- TMEM116 (transmembrane protein 116)
- TMEM213 (transmembrane protein 213)
- TMEM38A (transmembrane protein 38A)
- TMEM51 (transmembrane protein 51)
- TMEM61 (transmembrane protein 61)
- TRIM50 (tripartite motif containing 50)
- ZDHHC23 (zDHHC palmitoyltransferase 23)
